FYPO:0010053
Schizosaccharomyces pombe, PomBase single-locus phenotype annotations

Identifier: FYPO:0010053

Genes whose perturbation gives this phenotype (4):
- bub1 (protein kinase Bub1): bub1delta (deletion, Chromatin immunoprecipitation experiment) PMID:40520116
- set2 (histone lysine H3-K36 methyltransferase Set2): set2delta (deletion, Chromatin immunoprecipitation experiment) PMID:40520116
- sgo2 (shugoshin Sgo2): sgo2delta (deletion, Chromatin immunoprecipitation experiment) PMID:40520116
- nts1 (protein Nts1): nts1delta (deletion, Chromatin immunoprecipitation experiment) PMID:40520116
